# vestibulocochlear nerve disease

Organism: Mus musculus
Source: Alliance of Genome Resources disease annotations
Evidence codes: IEA electronic annotation

Pathological processes of the VESTIBULOCOCHLEAR NERVE, including the branches of COCHLEAR NERVE and VESTIBULAR NERVE. Common examples are VESTIBULAR NEURITIS, cochlear neuritis, and ACOUSTIC NEUROMA. Clinical signs are varying degree of HEARING LOSS; VERTIGO; and TINNITUS.

Associated genes (1):
- Adrb2 (adrenergic receptor, beta 2): marker via orthology, IEA based on Adrb2 (Rno)

Further genes annotated to more specific terms (18):
- Artn (artemin)
- Nf2 (neurofibromin 2)
- Cdkn1a (cyclin dependent kinase inhibitor 1A)
- Smarcb1 (SWI/SNF related BAF chromatin remodeling complex subunit B1)
- Tgfbi (transforming growth factor, beta induced)
- Bdnf (brain derived neurotrophic factor)
- Cyp2e1 (cytochrome P450, family 2, subfamily e, polypeptide 1)
- Igfbp3 (insulin-like growth factor binding protein 3)
- Fgfr1 (fibroblast growth factor receptor 1)
- Aifm1 (apoptosis-inducing factor, mitochondrion-associated 1)
- Ercc2 (excision repair cross-complementing rodent repair deficiency, complementation group 2)
- Dscaml1 (DS cell adhesion molecule like 1)
- Fdxr (ferredoxin reductase)
- Crp (C-reactive protein, pentraxin-related)
- Cav1 (caveolin 1, caveolae protein)
- Vegfa (vascular endothelial growth factor A)
- Gdnf (glial cell line derived neurotrophic factor)
- Igf1 (insulin-like growth factor 1)

Identifier: DOID:12657
Synonyms: acoustic nerve disease; Acoustic Nerve Disorder; Acoustic Nerve Disorders; Cochlear Nerve Disease; Cochlear Nerve Diseases; Cochlear Nerve Disorder
Parent terms: is a retrocochlear disease; is a cranial nerve disease
Child terms with annotated genes: Cogan syndrome (2); auditory neuropathy and optic atrophy (1); X-linked deafness 5 (1); vestibular neuronitis (1); acoustic neuroma (13)
